GO term: synapse assembly
Species: Xenopus laevis
Database: Gene Ontology annotations
Description: The aggregation, arrangement and bonding together of a set of components to form a synapse. This process ends when the synapse is mature (functional).
Identifier: GO:0007416
Synonyms: synapse biogenesis; synaptogenesis
Parent terms: is a cell junction assembly; is a synapse organization; part of nervous system development
Child terms with annotated genes: inhibitory synapse assembly (1)
Aspect: biological process
Evidence codes: IEA electronic annotation; ISS sequence or structural similarity

Genes annotated directly (1):
- flrt3.S (fibronectin leucine rich transmembrane protein 3 S homeolog): acts upstream of or within, ISS

Genes annotated directly: acts upstream of or within, IEA (6):
- nlgn3.L (neuroligin 3 L homeolog)
- nlgn4x.L (neuroligin 4 X-linked L homeolog)
- nlgn2.L (neuroligin 2 L homeolog)
- nlgn4x.S (neuroligin 4 X-linked S homeolog)
- nlgn2.S (neuroligin 2 S homeolog)
- nlgn3.S (neuroligin 3 S homeolog)

Further genes annotated to more specific terms (1):
fgf13.L
